GO term: chondrocyte intercalation involved in growth plate cartilage morphogenesis
Species: Danio rerio
Database: Gene Ontology annotations
Description: The orderly movement of a chondrocyte from one site to another that contributes to the shaping of growth plate cartilage in an endochondral bone.
Identifier: GO:0003428
Parent terms: is a cell migration; part of growth plate cartilage morphogenesis; part of convergent extension involved in organogenesis
Aspect: biological process
Evidence codes: IGI genetic interaction; IMP mutant phenotype

Genes annotated directly (3):
- chrna1 (cholinergic receptor nicotinic alpha 1 subunit): acts upstream of or within, IMP PMID:22884393
- kmt2d (lysine methyltransferase 2D): acts upstream of or within, IMP PMID:26280580
- rap1b (RAP1B, member of RAS oncogene family): acts upstream of or within, IGI with ZFIN:ZDB-MRPHLNO-070519-1, ZFIN:ZDB-MRPHLNO-070519-2 PMID:26280580
